Organism: Homo sapiens
Source: Harmonizome dataset HMDB Metabolites of Enzymes
Set type: metabolite
Association: protein-metabolite associations by manual literature curation
Measurement: association by literature curation

Genes (34):
PNLIPRP2, PNPLA4, CES1, LIPE, PLB1, MGLL, APOE, CPT1A, APOB, APOA4, PNLIPRP1, LIPG, PNPLA3, LPL, APOA5, LIPC, CPT2, PNLIP, LIPF, APOA1, APOC3, CEL, CD36, LIPA, MOGAT1,
MTTP, DGAT1, CETP, DGAT2, SLC27A1, MOGAT2, CPT1B, P4HB, MOGAT3

Gene set: TG(20:0/20:2n6/20:4(5Z,8Z,11Z,14Z))
Link: http://www.hmdb.ca/metabolites/HMDB45934
